positive regulation of bicellular tight junction assembly
Rattus norvegicus, Gene Ontology annotations

Any process that activates or increases the frequency, rate or extent of tight junction assembly.

Identifier: GO:1903348
Synonyms: positive regulation of tight junction formation; up regulation of tight junction assembly; up regulation of tight junction formation; up-regulation of tight junction assembly; up-regulation of tight junction formation; upregulation of tight junction assembly
Parent terms: is a positive regulation of cell junction assembly; is a regulation of bicellular tight junction assembly
Regulates: positively regulates bicellular tight junction assembly
Aspect: biological process
Evidence codes: IEA electronic annotation; IMP mutant phenotype; ISO sequence orthology; ISS sequence or structural similarity

Genes annotated directly (2):
- Cldn1 (claudin 1): involved in, IMP PMID:22684624
- Rac1 (Rac family small GTPase 1): involved in, ISS; ISO

Genes annotated directly: involved in, IEA; ISO (4):
Nphp4, Gdf2, Cldn5, Epha2

Genes annotated directly: involved in, ISO (5):
- Dsg3 (desmoglein 3)
- Gcg (glucagon)
- Acvrl1 (activin A receptor like type 1)
- Il17a (interleukin 17A)
- Nphp1 (nephrocystin 1)
